Organism: Danio rerio
Source: Gene Ontology annotations
Aspect: biological process
Evidence codes: IBA biological aspect of ancestor; ISS sequence or structural similarity

Genes annotated directly (2):
- aifm2: involved in, IBA
- aldh7a1 (aldehyde dehydrogenase 7 family, member A1): involved in, ISS

GO term: negative regulation of ferroptosis
Any process that stops, prevents, or reduces the frequency, rate or extent of ferroptosis.
Identifier: GO:0110076
Parent terms: is a negative regulation of programmed cell death; is a regulation of ferroptosis
Regulates: negatively regulates ferroptosis
